potassium:proton antiporter activity
Homo sapiens, Gene Ontology annotations

Enables the transfer of a solute or solutes from one side of a membrane to the other according to the reaction: K+(in) + H+(out) = K+(out) + H+(in).

Identifier: GO:0015386
Synonyms: potassium:hydrogen antiporter activity
Parent terms: is a solute:potassium antiporter activity; is a metal cation:proton antiporter activity
Aspect: molecular function
Evidence codes: EXP inferred from experiment; IBA biological aspect of ancestor; IDA direct assay; IEA electronic annotation; ISS sequence or structural similarity

Genes annotated directly (9):
- GHITM (growth hormone inducible transmembrane protein): enables, EXP PMID:36321428
- LETM1 (leucine zipper and EF-hand containing transmembrane protein 1): enables, EXP PMID:24898248; EXP PMID:36055214; EXP PMID:36321428
- SLC17A6 (solute carrier family 17 member 6): enables, ISS
- SLC17A7 (solute carrier family 17 member 7): enables, ISS; IEA
- SLC9A6 (solute carrier family 9 member A6): enables, ISS; IBA
- SLC9A7 (solute carrier family 9 member A7): enables, IDA PMID:11279194; IBA
- SLC9A8 (solute carrier family 9 member A8): enables, IDA PMID:15522866; IBA
- SLC9A9 (solute carrier family 9 member A9): enables, ISS; IBA; IEA
- SLC9D1 (solute carrier family 9 member D1): enables, IEA

Genes annotated directly: enables, IBA (7):
- SLC9A3 (solute carrier family 9 member A3)
- SLC9C1 (solute carrier family 9 member C1)
- SLC9A4 (solute carrier family 9 member A4)
- SLC9A5 (solute carrier family 9 member A5)
- SLC9A1 (solute carrier family 9 member A1)
- SLC9A2 (solute carrier family 9 member A2)
- SLC9C2 (solute carrier family 9 member C2 (putative))
